# PD119491

Organism: Homo sapiens
Source: Probes & Drugs

Targets (8):
- CACNA1D (calcium voltage-gated channel subunit alpha1 D): cellular pActivity 4.63
- CYP2C9 (cytochrome P450 family 2 subfamily C member 9): biochemical pActivity 4.33
- KCND3 (potassium voltage-gated channel subfamily D member 3): cellular pActivity 5.41
- KCNA5 (potassium voltage-gated channel subfamily A member 5): cellular pActivity 6.32
- CYP3A4 (cytochrome P450 family 3 subfamily A member 4): biochemical pActivity 4.43
- KCNA1 (potassium voltage-gated channel subfamily A member 1): cellular pActivity 5.58
- KCNH2 (potassium voltage-gated channel subfamily H member 2): biochemical pActivity 4.82
- KCNA3 (potassium voltage-gated channel subfamily A member 3): cellular pActivity 5.85
